parasympathetic nervous system
Mus musculus, Alliance of Genome Resources curated wild-type expression

Identifier: EMAPA:17270
Parent terms: part of autonomic nervous system
Child terms with annotated genes: parasympathetic nerve (22); parasympathetic ganglion (30)
Aspect: anatomical structure

Genes expressed here (84):
- Ackr1 (atypical chemokine receptor 1): (TS20, immunohistochemistry) PMID:11444905
- Aire (autoimmune regulator): (TS22, RNA in situ) PMID:12466854
- App (amyloid beta precursor protein): (TS22, RNA in situ) PMID:12466854
- Atp5pf (ATP synthase peripheral stalk subunit F6): (TS22, RNA in situ) PMID:12466854
- Atp5po (ATP synthase peripheral stalk subunit OSCP): (TS22, RNA in situ) PMID:12466854
- Brwd1 (bromodomain and WD repeat domain containing 1): (TS22, RNA in situ) PMID:12466854
- Btg3 (BTG anti-proliferation factor 3): (TS22, RNA in situ) PMID:12466854
- C2cd2 (C2 calcium-dependent domain containing 2): (TS22, RNA in situ) PMID:12466854
- Cbr1 (carbonyl reductase 1): (TS22, RNA in situ) PMID:12466854
- Cbr3 (carbonyl reductase 3): (TS22, RNA in situ) PMID:12466854
- Cct8 (chaperonin containing TCP1 subunit 8): (TS22, RNA in situ) PMID:12466854
- Cfap298 (cilia and flagella associate protien 298): (TS22, RNA in situ) PMID:12466854
- Cfap410 (cilia and flagella associated protein 410): (TS22, RNA in situ) PMID:12466854
- Chaf1b (chromatin assembly factor 1, subunit B): (TS22, RNA in situ) PMID:12466854
- Cldn14 (claudin 14): (TS22, RNA in situ) PMID:12466854
- Cryaa (crystallin, alpha A): (TS22, RNA in situ) PMID:12466854
- Cryzl1 (crystallin zeta like 1): (TS22, RNA in situ) PMID:12466854
- Cstb (cystatin B): (TS22, RNA in situ) PMID:12466854
- Dlx5 (distal-less homeobox 5): (TS21, RNA in situ) PMID:9763476
- Dnajb5 (DnaJ heat shock protein family (Hsp40) member B5): (TS23, RNA in situ) PMID:21267068
- Dop1b (DOP1 leucine zipper like protein B): (TS22, RNA in situ) PMID:12466854
- Dyrk1a (dual-specificity tyrosine phosphorylation regulated kinase 1a): (TS22, RNA in situ) PMID:12466854
- Eva1c (eva-1 homolog C): (TS22, RNA in situ) PMID:12466854
- Fgf13 (fibroblast growth factor 13): (TS22, RNA in situ) PMID:16123981
- Fli1 (Fli1 proto-oncogene, ETS transcription factor): (TS22, RNA in situ) PMID:12466854
- Gabpa (GA repeat binding protein, alpha): (TS22, RNA in situ) PMID:12466854
- Gart (phosphoribosylglycinamide formyltransferase): (TS22, RNA in situ) PMID:12466854
- Get1 (guided entry of tail-anchored proteins factor 1): (TS22, RNA in situ) PMID:12466854
- Gtf2ird1 (general transcription factor II I repeat domain-containing 1): (TS23, knock-in reporter) PMID:17239664; (TS26, knock-in reporter) PMID:17239664
- Hmgn1 (high mobility group nucleosomal binding domain 1): (TS22, RNA in situ) PMID:12466854
- Hunk (hormonally upregulated Neu-associated kinase): (TS22, RNA in situ) PMID:12466854
- Ifnar1 (interferon (alpha and beta) receptor 1): (TS22, RNA in situ) PMID:12466854
- Ifnar2 (interferon (alpha and beta) receptor 2): (TS22, RNA in situ) PMID:12466854
- Ifngr2 (interferon gamma receptor 2): (TS22, RNA in situ) PMID:12466854
- Il10rb (interleukin 10 receptor, beta): (TS22, RNA in situ) PMID:12466854
- Itsn1 (intersectin 1 (SH3 domain protein 1A)): (TS22, RNA in situ) PMID:12466854
- Krtap11-1 (keratin associated protein 11-1): (TS22, RNA in situ) PMID:12466854
- Lgi4 (leucine-rich repeat LGI family, member 4): (TS21, knock-in reporter) PMID:21068328
- Lss (lanosterol synthase): (TS22, RNA in situ) PMID:12466854
- Map3k12 (mitogen-activated protein kinase kinase kinase 12): (TS22, immunohistochemistry) PMID:15749080
- Mcm3ap (minichromosome maintenance complex component 3 associated protein): (TS22, RNA in situ) PMID:12466854
- Memo1 (mediator of cell motility 1): (TS22, RNA in situ) PMID:12466854
- Morc3 (microrchidia 3): (TS22, RNA in situ) PMID:12466854
- Ncam1 (neural cell adhesion molecule 1): (TS21, RNA in situ) PMID:7910552
- Ncam2 (neural cell adhesion molecule 2): (TS22, RNA in situ) PMID:12466854
- Ndufv3 (NADH:ubiquinone oxidoreductase core subunit V3): (TS22, RNA in situ) PMID:12466854
- Nrip1 (nuclear receptor interacting protein 1): (TS22, RNA in situ) PMID:12466854
- Paxbp1 (PAX3 and PAX7 binding protein 1): (TS22, RNA in situ) PMID:12466854
- Pcbp3 (poly(rC) binding protein 3): (TS22, RNA in situ) PMID:12466854
- Pcgf1 (polycomb group ring finger 1): (TS21, RNA in situ) PMID:11287196
- Pcp4 (Purkinje cell protein 4): (TS22, RNA in situ) PMID:12466854
- Phox2a (paired-like homeobox 2a): (TS21, RNA in situ) PMID:7910552
- Phox2b (paired-like homeobox 2b): (TS23, immunohistochemistry) PMID:17355878
- Pknox1 (Pbx/knotted 1 homeobox): (TS22, RNA in situ) PMID:12466854
- Pofut2 (protein O-fucosyltransferase 2): (TS22, RNA in situ) PMID:12466854
- Prmt2 (protein arginine N-methyltransferase 2): (TS22, RNA in situ) PMID:12466854
- Prnp (prion protein): (TS24, RNA in situ) PMID:1353438
- Psmg1 (proteasome (prosome, macropain) assembly chaperone 1): (TS22, RNA in situ) PMID:12466854
- Pttg1ip (pituitary tumor-transforming 1 interacting protein): (TS22, RNA in situ) PMID:12466854
- Pwp2 (PWP2 periodic tryptophan protein homolog (yeast)): (TS22, RNA in situ) PMID:12466854
- Ripply3 (ripply transcriptional repressor 3): (TS22, RNA in situ) PMID:12466854
- S100b (S100 protein, beta polypeptide, neural): (TS22, RNA in situ) PMID:12466854
- Scaf4 (SR-related CTD-associated factor 4): (TS22, RNA in situ) PMID:12466854
- Setd4 (SET domain containing 4): (TS22, RNA in situ) PMID:12466854
- Slc17a5 (solute carrier family 17 (anion/sugar transporter), member 5): (TS25, immunohistochemistry) PMID:16023578; (TS23, immunohistochemistry) PMID:16023578
- Slc19a1 (solute carrier family 19 (folate transporter), member 1): (TS22, RNA in situ) PMID:12466854
- Slx9 (SLX9 ribosome biogenesis factor): (TS22, RNA in situ) PMID:12466854
- Smim11 (small integral membrane protein 11): (TS22, RNA in situ) PMID:12466854
- Son (Son DNA binding protein): (TS22, RNA in situ) PMID:12466854
- Spatc1l (spermatogenesis and centriole associated 1 like): (TS22, RNA in situ) PMID:12466854
- Stmn2 (stathmin-like 2): (TS25, RNA in situ) PMID:8221886
- Synj1 (synaptojanin 1): (TS22, RNA in situ) PMID:12466854
- Tlx2 (T cell leukemia, homeobox 2): (TS20, RNA in situ) PMID:9176491
- Tmem50b (transmembrane protein 50B): (TS22, RNA in situ) PMID:12466854
- Tmprss15 (transmembrane protease, serine 15): (TS22, RNA in situ) PMID:12466854
- Tmprss3 (transmembrane protease, serine 3): (TS22, RNA in situ) PMID:12466854
- Trappc10 (trafficking protein particle complex 10): (TS22, RNA in situ) PMID:12466854
- Trpm2 (transient receptor potential cation channel, subfamily M, member 2): (TS22, RNA in situ) PMID:12466854
- Ttc3 (tetratricopeptide repeat domain 3): (TS22, RNA in situ) PMID:12466854
- U2af1 (U2 small nuclear ribonucleoprotein auxiliary factor (U2AF) 1): (TS22, RNA in situ) PMID:12466854
- Ubash3a (ubiquitin associated and SH3 domain containing, A): (TS22, RNA in situ) PMID:12466854
- Urb1 (URB1 ribosome biogenesis 1 homolog (S. cerevisiae)): (TS22, RNA in situ) PMID:12466854
- Vps26c (VPS26 endosomal protein sorting factor C): (TS22, RNA in situ) PMID:12466854
- Zdhhc2 (zinc finger, DHHC domain containing 2): (TS23, RNA in situ) PMID:21267068

Further genes annotated to more specific terms (43):
Lyn, Lck, Sncg, Vip, Nr2c2, Elavl4, Gfra3, Alk, Avil, Fyn, Pax6, Fgr, Plxna3, Src, Yes1, Ret, Ascc1, Nrp1, Cntn2, Gap43, Blk, Casp3, Tubb3, Brpf1, Trip4,
Rgs4, Nefm, Uchl1, Slk, Gfra2, Hmx3, Isl1, Patz1, Nefh, Plxna4, Racgap1, Dbh, Mtus2, Sox10, Cracd, Hck, Hmx2, Ephb2
